Signature: Viral_Urosevic07_347genes
Species: Homo sapiens
Database: GeneSigDB
Description: Supplementary Table 1. Differentially Expressed Genes Control vs. Ad.-IFNG
Tissue: Viral
Study organism: Human
Platform: affy_HG-U95Av2
Source paper: PMID 17823660, TableS1a1

Genes (310):
PLXNB2, ATP9A, VPS13D, CUX1, DBP, IFI44, CCKAR, PALM2AKAP2, RBBP8, TLR3, MSX1, LAMP2, MX1, LRIG1, CEACAM1, KRT86, GCA, CCR2, TPX2, RPS4Y1, CCL3L1, STK39, CCR1, PCYT1A, ATP6V1C1,
MLLT11, SEC63, DAP3, RBM19, EP400, LAIR2, SSTR5, SPTSSA, CEBPZ, C5, IFNG, TLE4, PCNT, CASP4, PRAF2, CCRL2, FGR, DNASE1L3, PTPRM, TMEM41B, SLC25A46, ANK3, AC006978.6, HUWE1, SMAD2,
WDR47, OAS1, TNFSF10, VAT1, ITGA6, SPINT2, KLRD1, NR3C1, SUB1, ZZZ3, CREM, TRIM38, SLC46A3, PGRMC1, TRPC1, GABBR1, WDR43, ADRB2, SLC39A8, SP100, RORA, ZNF254, RP11-54O7.14, CD38, ITGB2,
IFIT1, GOLGB1, RPS6, RSAD2, RHOBTB3, MYL12A, UBE4B, IQCK, RASSF2, SNORA41, SMG1, NR2C1, ZNF230, CLU, UBE2I, DISC1, OGG1, SP110, KRR1, HFE, EIF2S1, ZNF33B, CCNF, BST2, FGF9,
ZNF652, AUH, HEG1, TSC22D1, MCL1, ATXN7L1, IFI16, GOT1, AL121753.1, PIAS3, MAPK6, IDO1, SAMHD1, APBA2, ADARB1, ELP1, FMR1, CAPN2, IRS1, H2AC19, CPEB3, RGS1, SMCHD1, TCF7, PTGDR,
ECPAS, EIF2AK2, PLAG1, CD2AP, CBX7, FOXK2, STXBP1, RBM4B, HLA-DMB, CCL22, IRF7, GCSH, MAL, RANBP3, CTSL, IFI6, FCGR3B, EPM2A, H2AZ2, DNM1L, UFL1, EBAG9, ZNF318, BPTF, IFIT3,
HPS5, OASL, ISCA1, TPM1, PPP2R2A, MYB, SELENOP, NAP1L1, PA2G4, REEP5, KLRB1, SC5D, GBP1, ANKRD12, EEF1AKMT3, IFNA1, ETS2, SUPT3H, RGS2, C6orf120, HADH, JAK2, ISG15, ADAM23, SORL1,
IL5, SEMA5A, SLK, PIM2, LAIR1, CREBL2, CXCL10, SNAP23, FKTN, NPAT, AK1, SEC23IP, FRY, ALOX5AP, IFITM1, TRIM22, MGST2, PLAAT3, MDH1, CXCL9, LTA4H, IL16, TRIM16L, OAS2, ENDOD1,
NSFL1C, CCL5, SRGAP2, IL1B, H2AC6, IL1RAP, FHL1, CAND1, H2BC15, PGAP1, KRT1, PIK3C2B, MYO1D, LAMP3, IDI1, CCL2, STAT1, PFAS, NPRL3, CYP1B1, CD69, IFI44L, VWA8, TTC3, PFN2,
IFITM3, ANP32E, TRIM14, DNAJA1, LGALS8, NDC80, ARB2A, TRAT1, AQR, IL4R, IL2, MYCBP2, MNDA, GRAMD4, IL1R1, CD58, NMI, SAT1, IFIT5, PDE4DIP, RNF144A, PLSCR1, UMPS, ISG20, SNORD83A,
HMGCR, SERPINB8, NCR3, MDH2, DYNLT1, SETBP1, LGALS9C, ANXA2, RPL6, RPGR, RCC1, PARP4P2, PPP1CC, ZMYM4, LIAS, IFI35, LGALS3, FEZ2, QKI, FAN1, MT1B, WNT10B, GGH, FASLG, TDRD7,
UBC, ATXN1, SNORD14D, NCOA2, HNRNPK, H2BC13, SLC25A16, PLA2G4C, ZBTB39, ZNF91, STIMATE, MRE11, TMX1, DPYSL2, MAPRE2, ACAA2, XCL1, TIAM1, RPL22, EIF4B, DUSP4, SOCS2, MX2, UBQLN2, LYZ,
RNF14, DNAAF4, CTSF, RFC5, AIM2, EGFL8, RUVBL1, CASP10, NELL2, CCL20
